Organism: Homo sapiens
Source: miEAA, NPInter mature

microRNAs (132):
- hsa-miR-300
- hsa-miR-182-3p
- hsa-miR-516b-3p
- hsa-miR-200c-3p
- hsa-miR-802
- hsa-miR-582-3p
- hsa-miR-1246
- hsa-miR-1322
- hsa-miR-576-3p
- hsa-miR-3148
- hsa-miR-374c-5p
- hsa-miR-195-3p
- hsa-miR-548n
- hsa-miR-141-3p
- hsa-miR-571
- hsa-miR-556-3p
- hsa-miR-3065-3p
- hsa-miR-187-3p
- hsa-miR-3145-3p
- hsa-miR-7-2-3p
- hsa-miR-1184
- hsa-miR-374b-3p
- hsa-miR-875-3p
- hsa-miR-3167
- hsa-miR-200a-3p
- hsa-miR-29b-2-5p
- hsa-miR-586
- hsa-miR-380-3p
- hsa-miR-938
- hsa-miR-425-3p
- hsa-miR-125b-2-3p
- hsa-miR-10b-3p
- hsa-miR-3134
- hsa-miR-154-3p
- hsa-miR-1283
- hsa-miR-522-3p
- hsa-miR-548c-3p
- hsa-miR-921
- hsa-miR-4281
- hsa-miR-127-3p
- hsa-miR-616-3p
- hsa-miR-19a-3p
- hsa-miR-595
- hsa-miR-1248
- hsa-miR-1284
- hsa-miR-6766-3p
- hsa-miR-491-3p
- hsa-miR-3163
- hsa-miR-548u
- hsa-miR-629-3p
- hsa-miR-4264
- hsa-miR-877-3p
- hsa-miR-34b-3p
- hsa-miR-339-3p
- hsa-miR-920
- hsa-miR-28-3p
- hsa-miR-1279
- hsa-miR-144-3p
- hsa-miR-376a-5p
- hsa-miR-377-3p
- hsa-miR-365a-3p
- hsa-miR-1229-3p
- hsa-miR-342-3p
- hsa-miR-219a-1-3p
- hsa-miR-373-3p
- hsa-miR-514b-3p
- hsa-miR-33a-3p
- hsa-miR-15b-3p
- hsa-miR-500a-3p
- hsa-miR-593-3p
- hsa-miR-514a-3p
- hsa-miR-628-3p
- hsa-miR-548e-3p
- hsa-miR-3130-3p
- hsa-miR-4307
- hsa-miR-580-3p
- hsa-miR-16-2-3p
- hsa-miR-4292
- hsa-miR-513a-3p
- hsa-miR-510-5p
- hsa-miR-1270
- hsa-miR-30b-3p
- hsa-miR-29c-3p
- hsa-miR-573
- hsa-miR-186-3p
- hsa-miR-624-3p
- hsa-miR-590-3p
- hsa-miR-20b-3p
- hsa-miR-493-3p
- hsa-miR-548t-5p
- hsa-miR-548p
- hsa-miR-19b-1-5p
- hsa-miR-4280
- hsa-miR-648
- hsa-miR-4276
- hsa-miR-944
- hsa-miR-513b-5p
- hsa-miR-2054
- hsa-miR-708-3p
- hsa-miR-3182
- hsa-miR-381-3p
- hsa-miR-634
- hsa-miR-542-3p
- hsa-miR-224-3p
- hsa-miR-548l
- hsa-miR-221-3p
- hsa-miR-889-3p
- hsa-miR-935
- hsa-miR-1252-5p
- hsa-miR-4305
- hsa-miR-203a-3p
- hsa-miR-2113
- hsa-miR-21-3p
- hsa-miR-412-3p
- hsa-miR-596
- hsa-miR-545-3p
- hsa-miR-10a-3p
- hsa-miR-766-3p
- hsa-miR-448
- hsa-miR-409-3p
- hsa-miR-3133
- hsa-miR-655-3p
- hsa-miR-876-3p
- hsa-miR-3152-3p
- hsa-miR-548k
- hsa-miR-19b-2-5p
- hsa-miR-222-3p
- hsa-miR-32-3p
- hsa-miR-16-1-3p
- hsa-miR-4782-3p
- hsa-miR-205-3p
- hsa-miR-450b-3p

microRNA set: SCARB2
